G361
Homo sapiens, Harmonizome dataset CCLE Cell Line Gene Expression Profiles

Homo sapiens (human); skin; malignant melanoma cell line; established from a 31 year old caucasian male. (BRENDA Tissue and Enzyme Source Ontology, BTO_0001584)

Set type: cell line
Association: gene-cell line associations by differential expression of gene across cell lines
Measurement: gene expression by microarray

High expression (363):
MAGEB6, WIPF3, NR4A3, PDE4C, ITGA9, NXT2, TEX41, SLC19A2, GRSF1, TOMM7, UQCC5, CDK2, ADCY1, FBXO22, GPR161, SFT2D2, MERTK, MCF2, LRRC34, SLC16A6, SLC27A3, IQCE, LOC401317, PDK4, UBQLN1,
SLC31A1, PSMB7, ERF, TTYH3, HTN1, CYTH3, SPESP1, EEA1, RINT1, SURF4, FASTKD4, SLC44A1, ZNF280A, ITGA7, WIPI1, TRIM32, GABRA5, OCA2, ATP6V1C1, FASTKD5, IFT56, GPAT4, BCAP29, TYRP1, SLC45A2,
RAB1A, SLC7A4, RAD23B, UBE3C, MAGEA1, EN2, HLA-F-AS1, ST7, NAV2, SLC39A6, FMN1, ETV3, G3BP2, MTFMT, GPR85, H2AZ1, ZFYVE16, PRPF4, VAMP3, TIMM21, TBC1D16, SLCO5A1, SLC25A13, SAMM50, TIMM50,
PDZRN3, SEMA5A, CYGB, LAMA1, ZNF114, POMP, PMEL, MRPL30, OAZ2, CKS2, TTYH2, PCA3, GML, ZNF597, ITIH5, ZNF677, UEVLD, TEX10, PARD6G, RNF125, XYLB, MRPL50, SURF2, PAEP, KCNH1,
MAGEB2, KRTAP7-1, KRT27, BAIAP2L2, EGR3, BICD2, TMEM168, TBL2, MAD1L1, ORC5, TMEM38B, POLR1F, POP1, DUSP3, FBXW2, DNAJC13, PRAME, METTL6, TMEM255A, HACL1, ABCF2, ISCA1, DNAJC25, HSD3B2, MITF,
APOLD1, SNX12, SEMA4C, MAFF, ZNF697, GOLGA4, MRO, RBM28, RAP2B, LRGUK, CBLL1, TNPO3, VMA12, PGBD4, ATP6V1F, SNCA, NDUFAF3, RBM48, NKIRAS1, TRIM62, OTUD7B, DFFA, INVS, BIN3, LRRC58,
API5, ZNF208, PWP1, ZBED8L, TYR, BCL2L13, DUS4L, BNIP2, IGSF8, HPS3, SLC6A15, ATP6V0D2, RFPL2, CREM, CFAP61, AEN, ANKRD7, C19orf12, COPA, KBTBD2, MFAP3L, ATP6V1G1, NDUFA8, SYCE1, SDHB,
RPS19, SCML4, PALM2AKAP2, UBA3, PPP6C, AGAP3, TRMT10C, NAB2, CTSL, MIMS1, SMUG1, CHL1-AS2, IHO1, SLC12A1, CCT6A, PHACTR1, APOD, UTP18, IMPDH1, IGSF3, PCLO, LONRF1, PRKD3, PAXIP1, MBP,
PSME3, ASB4, MAGI2-AS3, MRM2, ST3GAL6, MLANA, HTN3, OXNAD1, RAB27A, PFDN2, LIG3, ACSL3, MRPL41, POLR2E, UCK1, DRG1, TBC1D7, PTRH1, PSMD6, SOCS3, ENTHD1, ZBTB6, SLC6A12, TNFRSF19, NDN,
RNMT, C7orf25, SLAIN2, SLC71A2, RXRG, MREG, HR, TYRO3, PACSIN2, MMP8, NUP205, QPCT, PASD1, PNLIPRP2, C11orf96, PRKG2, CTAG2, MLX, ALKBH4, CRTAP, KIN, CAPN7, GYG2, CD63, SYT14,
PDE4B, TRIM63, ABITRAM, ANO7, ABCB5, LINC00518, FYCO1, CABLES1, CHM, ST8SIA1, TRPM1, RAB7A, SIN3B, MAD2L1BP, SIRPA, SMIM7, ITPKB, EDA2R, CTLA4, POLR2F, GPR143, GRB10, UBAP1L, IGSF11, SLC35B4,
HYCC1, ST6GALNAC3, ITGB8, DIPK1C, TNFRSF14, CDH19, OR2C3, STXBP1, SRRD, VPS18, CNIH3, STEAP1B, AFG3L2, ANKRD28, ANO4, INPP4B, UBE3A, UBE2F, RIPK4, MGC16025, MBL2, ATP1A1, TIMMDC1, LINS1, C9orf43,
KIAA1549L, TGFBR1, ADCY2, NCS1, YTHDF3, GPR137B, ZNF649, SLC5A4, DIPK1B, MAPK1, NEDD4L, CYP51A1, SLC25A32, DUSP10, UBAP2L, SACM1L, GYS1, STGC3, PDE3A, DLD, ZNF257, GPM6B, MDFIC, SPIRE1, TESK2,
MFN1, ZC3HC1, MPLKIP, TBC1D20, NPAS1, SSBP1, FBXL7, NUP42, UAP1L1, BBS5, SGK1, MFSD12, GHR, FIRRM, CHCHD3, MOCOS, SEPTIN7, DYNC1I1, DNAH6, APBB1, PRUNE2, RETSAT, FARP2, GAPVD1, ZNF343,
ASB7, THOC5, INIP, TTLL11, RAB38, MRRF, PLSCR1, TANGO2, C10orf90, PTP4A1, ATP10A, RBAK, SDCBP

Low expression (226):
KIAA0825 LAX1 MAPK8IP3 VPS9D1 ERMAP CDKL3 IL23R CNKSR1 SPATA1 CDH9 TRIM8 HAO1 GCG TLL2 FAM193B ZNF580 NOP53 PACS2 TWIST2 TPCN2 RPL28 LOC100130964 ZNF653 PARD6A ATG4B
JPT1 ERN2 ZNF48 ZNF414 PRSS54 EML5 KRT35 KCNJ3 CALHM5 CUEDC2 PPP1R12C TBCK CLDN10 SPTBN5 LAG3 TRMT44 XRCC1 BBS1 ZG16 PIM1 ANAPC16 FOXL1 BPESC1 KRT16 PPP1R3E
SPTB GRIA1 DCD TAPT1 ZNF688 TLL1 SIRT1 TBX22 PPP1R13L GP6 PLA2G12B PNLIP CDK2AP2 ACYP2 NELL1 RBM46 SLC7A9 PWWP2A MIEF2 CCL24 MIA2 PHYKPL NTNG1 MACROH2A1 LOC100506730
PBLD CAMK2G CIMIP6 CXXC4 LINC02961 RAX2 ANKRD13C-DT RSL1D1 ZNF251 MICAL2 ACTR1B ODAPH CCSER1 BDNF-AS NT5C2 KMT5C SUGT1P3 ZDHHC8BP OLFM3 ST7L TERF2 MMP13 ADGRA1 LENG1 TRAPPC6B
GREP1 RABEP2 ZIM3 LOC100128653 GSE1 LRRC14 ZNF678 DNAH9 LOC100507201 TMEM270 SPATA45 LY6H FLVCR1-DT GUCA2B MFNG PLA2G3 CFAP70 POU1F1 SCN8A HCK EGFLAM ARVCF MLH3 CYP46A1 IBA57
FFAR1 SLC48A1 TNFRSF9 KCNV1 C12orf57 THPO ATP4A FMO1 MS4A14 DELE1 SYNPO PLPP6 SDCCAG8 SLC34A1 SGF29 RUFY1 C2orf15 RALGPS1 BTBD7 ZC3H11D KANSL3 UBN1 TMEM86B KDM8 ANKHD1
SAPCD2 MICU1 ERCC2 TNFRSF10C ZNF292 MT1M ELAVL3 MRPL54 NBR2 LOC644135 GUCY2F CD8B PURA GABRD TAL2 DNMT3L LINC00470 DISP1 OBSCN REG1A IRF1 ARID4B ZFP42 TRIM52 TRIM69
SCN5A ERG APOBEC1 TGM4 LEPR KCNT1 DDX41 HCG27 SYCE3 CFAP54 ZNF579 CDHR3 SNHG10 GGPS1 MPRIP CR1L ZNF250 SPIC CTBP1 DLGAP2 LOC151121 CCL26 KLHDC2 GJA5 ZNF346
IGLV4-3 DOK6 LMO7 TBL1Y ARID4A IQCC PTPRCAP SSPOP CCDC120 JUN HBBP1 PDCD1LG2 TEP1 GOLT1A MYOCD HECTD4 HOMEZ FOXP4 FSAF1 SCNN1G EVI5L FMO5 CIRBP NETO1 SCAF4
MYOM3
